Factor: ZNF639 (zinc finger protein 639)
Species: Homo sapiens
Database: ChIP-Atlas target genes
Method: ChIP-seq peaks within 1 kb of the transcription start site, averaged over public experiments; at most 1,000 genes are listed

Genes ranked by mean peak score (1000):
TBC1D30, GNS, YBEY, MCM3AP, TPR, ODR4, CDK11A, CDK11B, USP32, SAMD8, INTS12, GSTCD, TRMT2A, RANBP1, USP19, CCNT2, ANKRD40, ZNF576, IRGQ, NPAS4, PRPF40B, TMEM250, LUC7L2, FMC1-LUC7L2, FMC1,
OARD1, NFYA, RMND1, DCPH1, LONP1, CATSPERD, TOP3B, TSSC4, PHF12, SCAP, PGAM1, HEMK2, NUP214, RPS7, SLC39A13, THAP7, MIS18A, PLD3, C19orf47, GABPA, ATP5PF, LIAT1, MAP2K7, POU2F1, ZFX,
IFNAR1, ANKRD26, PREB, SPOP, SPRTN, EXOC8, ZBTB2, TMEM14C, FBXL13, ARMC10, SAE1, TMEM43, CHCHD4, C1orf74, MRPL17, RCOR3, KHDRBS1, TERF2, PANK3, TSTD2, NCBP1, PYM1, RANBP3, ADI1, MTPN,
LUZP6, LEPROT, LEPR, LDHA, SH2B1, TUFM, MCRS1, RSRP1, NOL7, COG3, ATAD3B, XRCC2, SLC39A7, RXRB, XKR7, TAF1B, EID2B, MSL2, POLR2J3, BIRC6, AP3B1, MRPL54, TIMM13, VPS33A, FIP1L1,
ZNF84, ABCF1, MRPS15, DGCR8, MTRNR2L2, ELP6, KDM8, SRSF10, RAPGEF6, TBCB, POLR2I, CHMP2A, TRIB3, MRPL45, UBN2, CCAR2, MAN1B1, TRMO, REXO4, PGP, SETD4, THOC3, CHMP7, RPL13A, ZBTB17,
CCDC12, ARPC1A, FAM220A, SDHA, CCDC127, TMED4, STX16, PRMT2, ZNF653, SAFB2, SAFB, SAMHD1, SMG9, FADS2, NKIRAS2, DNAJC7, DEDD2, NUP62, IL4I1, ATF5, ZCCHC7, APC, CYP4V2, ZNF699, HTR5A,
NDUFS7, THAP12, GVQW3, SMIM20, DEDD, RAD18, PRSS27, POFUT1, PLAGL2, SYNGR4, ING1, XRCC5, MTRNR2L8, SART1, C10orf88, POLR3B, DNAJB6, MYPOP, RTL10, GNB1L, SRP54, SHC1, CKS1B, GTSE1, PCNX3,
CAPNS1, RTN3, SLC33A1, HEXIM1, TUBD1, RPS6KB1, ZNF341, NAGK, HNRNPU, SMIM11B, SMIM11, SULT6B1, RALGAPB, CEBPZOS, PPP2R3B, NOB1, PPP6R1, VPS26C, LRRC37A3, SDHD, IQSEC3, CKLF-CMTM1, CKLF, DFFB, CEP104,
ZNF12, RAB18, CASP2, CYRIB, NBPF1, MTHFD1, SNAP47, JMJD4, MAGED2, UBR5, TOMM20, RAD21, TRIM37, PPP2CA, ZCCHC14, SMC4, IFT80, ABCF3, CCDC86, MOK, NDUFA8, MORN5, SCAF11, OSCAR, NDUFA3,
ZNF595, DHDDS, HNRNPL, ZNF652, DAGLB, PHF19, HNRNPA1, CBX5, GPATCH8, RHPN1, PDRG1, TMEM222, TCAIM, ZNF787, KATNIP, GTF3C1, CHD1, COP1, RTCA, ZNF428, DSN1, SMARCA4, HNRNPH1, TRIP12, FBXO36,
SCO2, NDUFB4, UBE2J2, SYS1, OPA1, FAM222B, ATP6V0E2, HP1BP3, DDX11, SAYSD1, ACYP2, POFUT2, HBS1L, POLR2H, PSMA4, EIF3K, RBM23, TDP2, ACOT13, ASNSD1, ASDURF, FITM2, CYCS, GBA1, DYNC2I1,
PPP1R37, LOC100421372, HSPA14, CDNF, MRPS18C, HELQ, WDR4, RBAK-RBAKDN, RBAK, PAGR1, NUDCD2, HMMR, UQCC2, SF1, DYRK1B, LOC100289561, ATP6V0C, NANP, MAP4K1, EIF2D, PSPC1, SDHAF2, CPSF7, PARK7, MESP2,
RPL36, RSPH14, PEX16, VPS26B, NCAPD3, ZBTB21, BLOC1S4, SF3A2, PLEKHJ1, MLH3, MBD6, LSM2, PPP6C, CRKL, EIF2S3, TAOK2, TRAPPC3, ZNF559-ZNF177, ZNF559, SWI5, GOLGA2, MLST8, CELSR3, TSLIG3A, DNAJA3,
NFE2L2, DCP1A, RABIF, MAP3K4, SYCE2, PRRC2A, P4HB, CIPC, GATD3B, GATD3, ATXN7L3, ZNF567, ZBTB45, SEPSECS, FBXW2, DAD1, ATP5PO, TAF6, RAB10, CNPY4, ZNF74, CSTF1, COQ3, AURKA, EIF5A,
RAB8A, SARS2, MRPS12, PAXBP1, MORC3, SRD5A1, MYL5, ATP5ME, PPP1R3E, AP1M1, ADAM10, CANT1, PPP4R3A, POLA2, PCGF1, SNRNP70, SPATA9, RHOBTB3, UBR4, TTLL12, TSEN2, INTS7, DTL, TSGA10, NDUFAB1,
C2orf15, CCDC97, DOLPP1, ZNF583, MYCBP, MLX, KLHL27, ZNF607, SEC22C, PAK2, NUP107, SDHAF3, DHX34, HINT1, EXOG, CLOCK, SELENOT, MIB1, ATAD3A, NPRL3, VARS2, SMARCC1, TTBK2, LCOR, PTTG1IP,
BACC1, MAP3K14, FAM24B, G6PC3, GTF2I, CHMP3, NAPG, TIA1, CC2D1B, ATG5, IMMT, RCC1, MIER1, ZBED11, MRPL24, ZC3H8, BLOC1S2, TOR1AIP1, VARS1, PHF14, KIF22, TBC1D5, DDX41, KDM3A, SSR4,
SRSF1, IDH3G, SERINC1, PKIB, USO1, VPS35, GZF1, U2AF2, UROS, BCCIP, ZNRD2, SPHK2, RPL18, FAF1, TIGD6, HMGXB3, CC2D1A, BRME1, ILF3, CFAP206, PTGES3, PPIL4, NME1-NME2, NME1, KRI1,
RAD23A, WDR13, CDC7, AURKAIP1, PURB, MKNK1, PTPN4, THAP5, DNAJB9, NARF, MRPL40, HIRA, KCTD5, RSU1, STIM2, ZDHHC12, MTHFSD, INTS13, FGFR1OP2, TIMM21, SREBF1, FBXO15, POM121, MED18, TMEM209,
ALDH16A1, SRCAP, LOC730183, MAD2L2, CISD1, RNF32, BCL7C, ALAS1, UTP3, MIB2, NVL, CYB5R4, SMIM19, SLC20A2, CREM, SENP1, PFKM, ZNF740, CSAD, PABIR1, TCTA, RHOA, JUND, MRTFB, SPAST,
ASCC1, ANAPC16, ATP5MC2, SPDYE14, SPDYE10, ZDHHC5, SLC2A11, DNAAF8, ANKS3, ELP5, CTDNEP1, GDPD1, RFX1, YIPF2, TIMM29, SEC24C, PTRHD1, CENPO, UTP4, NPM1, DERPC, CHTF8, MESP1, RAB35, BANP,
SRSF4, FAM13B, ACVR2A, EIF2S2, CSNK1A1, ZER1, NFYC, NUF2, GNPDA2, LMF1, PDXDC1, TRUB2, COQ4, TMEM50B, MAFG, PPP3CB, CENPBD1P, COX6A1, PPP1R12A, SPDL1, RER1, MORN1, IPO11, HACL2, PEX3,
ADAT2, TAX1BP3, EMC6, BRK1, FCHO2, ZSCAN30, SKIDA1, EID2, ZNF784, SUMF2, TBCA, PGRMC2, SSNA1, MAPKAP1, ANAPC2, ZNF3, ARHGDIA, LZTR1, TSLIG1, RBBP4, MTG1, DNAJB12, CCNI, EID1, YEATS4,
YY1, GOPC, PARD6B, MRPS18B, LSM8, MBD1, NDUFS3, KBTBD4, FEM1B, AP1G1, SZRD1, TMEM106B, BAHCC1, CFAP418, SMARCA5, ZC3H15, DNAJC16, UTP18, MBTD1, STX12, ZFP14, SOD2, MCOLN1, SS18L2, RBM12B,
GDF5, GART, COX18, ELOF1, RNF139, SCAND1, PLK4, RPS26, TSPAN10, NPLOC4, ZNF473, VRK3, ENTPD6, SENP2, TRIM46, KRTCAP2, DNA2, CHCHD5, SELENOI, ADGRF3, RAB4A, PCID2, CUL4A, ZFP91, ZNF180,
TRAK2, STRADB, ETFDH, C4orf46, IFT172, TTC9C, HNRNPUL2, ASB8, UBE3C, ZNF444, SH3YL1, MRPS33, HINFP, ACP1, TRIM39, FUNDC2, MAZ, BRWD1, OSER1, CACYBP, RNF149, SDCCAG8, CEP170, COQ8A, RCBTB2,
GARIN5A, EMC10, NDUFA12, ZMYM4, BSN, ADNP, CEP250, HAPSTR1, SBNO1, ZNHIT1, PLOD3, FBXW5, C8G, ABCB10, CFAP410, MTCH2, CRB1, ATP6V1G1, EXOSC5, BCKDHA, TUBA1B, TRIM44, SMCHD1, FBH1, ANKRD16,
SMAP1, PPM1D, SLC30A5, TMBIM4, DTX2, NF1, POFUT4, EPHA10, RAD54L2, GRB2, BRPF1, TMEM14B, STK32C, LRRC27, USP30, PTPN23, ZCWPW1, MEPCE, ABCA3, BCLAF1, DHX8, NAMPT, PHF13, PALB2, DCTN5,
SAMTOR, HNRNPM, RFXANK, BORCS8, ZNF865, TRAPPC9, DHX9, PCIF1, RPS5, PUM2, VHL, ESCO1, SIX5, UPF2, PBLD, HNRNPH3, GMCL1, VPS13A, SLTM, AIP, PRICKLE4, FRS3, GPBP1L1, VGF, ZNF692,
RPL5, RBM7, C11orf71, GPR137, LPXN, OCIAD1, KDM1A, GTF2E2, SP1, BRD2, SRRT, PITPNB, GGNBP2, SH3BGR, LCA5L, DDX1, UBN1, GLYR1, PPME1, C2CD3, AKT2, ZSCAN32, ZNF554, ZNF174, POLR3D,
B3GALNT2, KATNA1, CCNC, WDR43, OXA1L, SMARCC2, TENT4A, CUL1, CNOT4, ENDOG, MYBBP1A, RAB1B, METTL8, DCAF17, FRA10AC1, DRC8, HASPIN, KIFAP3, CYREN, PRAME, CSDE1, KIN, ATP5F1C, L1CAM, NOP16,
HIGD2A, CBLL1, CPLX2, MPND, PPA1, HIRIP3, ZNRF2, SPATC1L, DDRGK1, PIP5K1A, ZFAND3, TMEM141, YJU2B, DCAF8, TMEM14A, SARS1, KDM5C, SLC35A4, APBB3, CTCF, UBE2K, WDTC1, HEATR5B, GPATCH11, EIF1AD,
BANF1, SPPL2B, LSM7, WASL, MKRN1, PAK1IP1, C6orf52, SSBP1, TXNL1, CCT5, ATPSCKMT, NUP50, RAB3GAP2, POMT1, EEF1AKMT1, MKNK2, CASC3, DDX10, NDUFV3, DNAJC28, ZNF398, ZNF497, NUP153, GFM1, NDUFB7,
BLOC1S5, ZNF335, SIRT6, ATP6V1F, ANKRD24, UNK, GLRA1, DUS3L, DNAI4, E2F6, TBC1D7-LOC100130357, TBC1D7, RPP38, SKIC3, ARSK, MED23, DNAJC5, TXLNA, LRCH3, UBE2Q1, MTRF1, PWP1, UBAC1, TBC1D14, SOS1,
FADD, GET1, SMARCD2, SPG11, NUBP1, CCDC174, SPATA1, GNG5, ERCC6, ZSCAN31, METTL21A, INO80C, GOLGA1, DNAJC14, KIF3A, DHRS7B, VCPIP1, C8orf44-SGK3, ERCC2, DLD, LYPLAL1, PARD6A, ACD, CARM1, XRCC6,
DESI1, AFF1, TSC22D1, FBXO5, PPP1R11, CIAO3, MEIG1, ITFG2, TFG, ENOSF1, PDCD2L, ELF2, ZC3H3, CDKL3, B4GALT7, POP7, ARID4A, PCBP2, SMIM14, CCNT1, ZNF248, RIPK1, CARNMT1, GNB2, RPL37,
TBC1D17, DIDO1, AKT1S1, TLK1, SF3B6, FAM228B, ENDOV, MYO9B, HAUS8, IFT70A, POLR2F, C22orf23, CNOT1, MROH1, ETV3, TRAM1, XPO5, POLH, RWDD1, LAGE3, FAM149B1, ECD, TOP1, PPIL2, HGS,
ARL16, TOLLIP, CENPS-CORT, CENPS, ZNF638, CDC5L, NAA35, GMEB2, CDC42, ANGEL2, CEP295, PHF1, P3H1, TBC1D13, PFKFB4, CENPN, TRIP4, RUVBL1, EEFSEC, CCT8, TRNAU1AP, CCNY, DKC1, TCP1, MRPL18,
WDR45, KBTBD2, LOC114841035, FKBP2, FAM133B, SNAP29, PI4KA, CAPRIN1, ARL5A, EIF4B, UXS1, ZMPSTE24, ZNF484, GID8, CDKN2AIP, UBXN7, S100A13, PTCD1, CPSF4, CHTOP, EIF4A2, ARMC5, GMNN, AATF, PACC1,
ZBTB40, ASPSCR1, CASTOR2, SPC24, NIPA2, SGTA, INTS11, CPTP, TMEM109, DNAJB2, CKS2, SCLY, NAA16, PTK2, EDEM2, B9D1, HES1, MMADHC, TSC22D2, THEM4, MEMO1, YIF1A, LAPTM4A, BAG6, DPF2
